Organism: Homo sapiens
Source: Enrichr library Tissue Protein Expression from ProteomicsDB
Set type: proteins with high abundance in a cell line or tissue by mass spectrometry
Resource: https://www.proteomicsdb.org/

Genes (301):
ZNF404, TSEN34, TTC13, PLXNA3, TTC9, MPP7, MCM9, SUGP1, ZBTB45, RBBP6, MED10, MAU2, KIAA0513, SIGLEC8, SLC25A16, TK1, SYCE1, ESRP2, CDC42SE1, MYT1L, GRPEL2, UBE2T, MYT1, TJP3, PER3,
RUNDC1, SAXO1, ZNF841, G2E3, CLOCK, SLC17A8, CHPT1, SOST, PRIM1, NOXO1, RALGPS2, TRPS1, ZNF43, SPTSSB, SP9, ZNF577, HDAC9, ZHX1, ABHD1, TMEM134, OR5D14, GAN, EPS8L1, FRMD3, FOXRED2,
NEURL3, EN2, ERO1B, LRRTM1, ABCA2, NLK, ESS2, RPS19BP1, CDK2AP1, TDRD9, OR2AJ1, SLC25A27, NRK, ZDHHC12, BPIFC, PHOSPHO1, FLT1, ABCG5, ECE2, DYNC2I2, ZNF292, PBOV1, SSX1, KCTD3, AFF4,
ARHGAP28, TASOR, SPA17, ZEB1, MAGEA1, ADGB, XXYLT1, ABLIM2, ST14, NFE2, KCTD6, SH2D6, CD5, CCDC154, TTLL2, DUOX1, TOR2A, ZNF800, PRC1, MYO3A, RAPGEFL1, FRMD4A, ABCD4, ENTR1, PGR,
RAD51AP2, MYO15A, DHRS12, PRPF40B, TTC39A, WDR35, GINS3, GPR19, TERF2, ISLR2, CHST14, WWC3, BMPR1A, PRLR, ADAMTS3, TAF6L, MAGEL2, RGS7, ICOSLG, STXBP6, ADCK1, COL6A6, SUGP2, TCHH, RP1,
TDP1, ST3GAL3, ECD, CMYA5, PARG, CHAF1B, PRDM2, KLF7, MAMSTR, MED29, RECQL4, TMOD4, CCDC126, ZNHIT2, SOX8, SLC39A9, XYLT2, NCAM2, CEP192, LZTS1, PIGW, MAP3K9, PPDPF, URGCP, SURF2,
SLC45A3, SYT12, SPAG1, CDH10, ZNF761, GRIP1, TUSC3, FBXO25, POLE, IFT43, SIX6, MRFAP1, RWDD2A, CEP55, TMEM45B, TEX13A, BICRA, PIKFYVE, TAF7, INSC, WHR1, SH3TC2, RHOD, GPRC5C, CAPN11,
MON1A, ANXA9, TRPC7, CLEC10A, EDN1, MREG, KIF26A, MRS2, WDR24, LMOD3, BMP7, STYX, ARHGAP36, FBXW2, TRMU, LTBR, SIK1, OTUB2, KCNH7, TIMELESS, PRODH, PLAAT3, HELQ, COX16, TMEM38B,
SEC22C, SCAI, ACBD7, SATB1, HFE, POLD3, MAST1, INVS, PCNX3, BNIPL, ADAMTS1, HELZ, TTI2, PARD6B, LRRC31, MFNG, TTC9B, LRRIQ3, SLC33A2, CNOT6, PIWIL4, ASB6, MAP2K5, MLH1, FEM1B,
ERCC5, RMI2, PCNX1, CTDSP2, NLRP2, VEZT, TDRKH, FBXO11, MTMR14, FAM8A1, GLRX2, TMCO4, MPP3, PRADC1, C1orf122, TRIM60, PLCZ1, FLT4, ZDHHC21, GATA1, FAM3A, MED21, LRRC53, TSC1, KCNIP4,
C6orf47, ATP6V0A4, NDNF, PCP4, DNAAF2, DGKH, ZDHHC17, ZFHX3, TTC33, SPO11, PVRIG, MAF1, ABCG4, CA8, IL1RAPL1, PCDHA9, CYP4F12, POMP, TMEM126B, SAMD7, SNX25, THUMPD2, ENTPD2, ANGPTL2, CCNP,
FOXK2, GINS4, POLH, APOL6, SLC2A6, TMEM240, TUSC2, WDR17, E2F6, ZNF597, CEBPG, TOR3A, HECTD2, DEGS2, DCAF5, MAML2, SPAG5, SLC25A29, PEX11G, METTL5, KIF9, ORC2, USH1G, ZNF223, RGS3,
LDAF1

Set: T-47D cell
